Organism: Escherichia coli K-12
Source: Gene Ontology annotations
Aspect: biological process
Evidence codes: EXP inferred from experiment

Genes annotated directly (1):
- avtA (valine--pyruvate aminotransferase): acts upstream of or within, EXP PMID:20729367

GO term: L-alanine biosynthetic process
The chemical reactions and pathways resulting in the formation of L-alanine, the L-enantiomer of 2-aminopropanoic acid, i.e. (2S)-2-aminopropanoic acid.
Identifier: GO:0042852
Synonyms: L-alanine anabolism; L-alanine biosynthesis; L-alanine formation; L-alanine synthesis
Parent terms: is a alanine biosynthetic process; is a pyruvate family amino acid biosynthetic process
